Organism: Drosophila melanogaster
Source: FlyEnrichr library GO Biological Process GeneRIF Predicted zscore
Set type: genes predicted for the term from their co-expression with genes already linked to it

Genes (108):
- 18w (18 wheeler)
- Act5C (Actin 5C)
- Ance (Angiotensin converting enzyme)
- ato (atonal)
- B-H1 (BarH1)
- B-H2 (BarH2)
- bou (boudin)
- bowl (brother of odd with entrails limited)
- br (broad)
- Cad96Ca (Cadherin 96Ca)
- Cad99C (Cadherin 99C)
- CarT (Carcinine transporter)
- CBP (sarcoplasmic calcium-binding protein)
- chn (charlatan)
- ci (cubitus interruptus)
- Cirl (Calcium-independent receptor for alpha-latrotoxin)
- ck (crinkled)
- crb (crumbs)
- CtBP (C-terminal Binding Protein)
- Culd (CUB and LDLa domain)
- dac (dachshund)
- danr (distal antenna-related)
- Dfd (Deformed)
- Delta (delta)
- Dlish (Dachs ligand with SH3s)
- Dll (Distal-less)
- dlp (dally-like)
- dpp (decapentaplegic)
- drl (derailed)
- ds (dachsous)
- E(spl)m8-HLH (Enhancer of split m8, helix-loop-helix)
- ec (echinus)
- ed (echinoid)
- Egfr (Epidermal growth factor receptor)
- emc (extra macrochaetae)
- Eogt (EGF-domain O-GlcNAc transferase)
- esn (espinas)
- exd (extradenticle)
- ey (eyeless)
- eya (eyes absent)
- eyg (eyegone)
- Fas3 (Fasciclin 3)
- Fbxl4 (F box and leucine-rich-repeat gene 4)
- fj (four-jointed)
- ft (fat)
- fw (furrowed)
- fz (frizzled)
- fz2 (frizzled 2)
- gl (glass)
- Gli (Gliotactin)
- gogo (golden goal)
- grh (grainy head)
- gukh (GUK-holder)
- hbs (hibris)
- heph (hephaestus)
- hh (hedgehog)
- Hsp27 (Heat shock protein 27)
- hth (homothorax)
- ihog (interference hedgehog)
- Inx2 (Innexin 2)
- jing (jing)
- kkv (krotzkopf verkehrt)
- knk (knickkopf)
- Lac (Lachesin)
- lbl (ladybird late)
- lz (lozenge)
- mav (maverick)
- mth (methuselah)
- N (Notch)
- nkd (naked cuticle)
- noc (no ocelli)
- Nrg (Neuroglian)
- Nrx-IV (Neurexin IV)
- numb (numb)
- ogre (optic ganglion reduced)
- pk (prickle)
- Pkn (Protein kinase N)
- PlexB (Plexin B)
- Psi (P-element somatic inhibitor)
- psq (pipsqueak)
- pyd (polychaetoid)
- rols (rolling pebbles)
- rst (roughest)
- rump (rumpelstiltskin)
- S (Star)
- salm (spalt major)
- sano (serrano)
- sas (stranded at second)
- sdk (sidekick)
- sdt (stardust)
- Sema2b (Semaphorin 2b)
- shf (shifted)
- shg (shotgun)
- sinu (sinuous)
- sn (singed)
- so (sine oculis)
- stan (starry night)
- stops (slow termination of phototransduction)
- ths (thisbe)
- tkv (thickveins)
- Tnks (tankyrase)
- toy (twin of eyeless)
- trn (tartan)
- uif (uninflatable)
- vari (varicose)
- wg (wingless)
- wit (wishful thinking)
- wnd (wallenda)

Gene list: compound eye development (GO:0048749)
